# BIOCARTA_TCYTOTOXIC_PATHWAY

Organism: Homo sapiens
Source: MSigDB C2, Enrichment Map gene sets

Genes (7):
CD2, CD3D, CD3E, CD3G, CD8A, PTPRC, THY1
